Organism: Mus musculus (genes given as human orthologs)
Source: Harmonizome dataset MPO Gene-Phenotype Associations
Set type: phenotype
Association: gene-phenotype associations from phenotyping studies of knockout mice
Measurement: association by various assays depending on phenotype

Genes (151):
PIK3C2A, COL4A5, LAMA4, DNASE2, RAPGEF2, GATA1, FAM53B, JAK2, XBP1, PFDN1, BNIP3L, SLC7A1, PRKAG1, CIAPIN1, SLC20A1, TET2, APEX2, TSPAN33, RIC1, KLF1, TMPRSS6, RAB27A, ITGB3, MSI2, EPB42,
TIPARP, FOXO3, NFKB1, BUB1B, HGF, KITLG, FGFRL1, USP3, DAP, FBXO7, JARID2, SCARF2, TMOD3, MPV17, CD59, LDHA, COL4A2, B4GALT1, PRKAA1, FECH, SIN3B, EPO, LIG1, RANBP10, TPO,
TTC7A, PBX1, SOD1, KDM8, PPP1R15B, PLCD1, ITGA2B, GPI, MECOM, TCHP, PEDS1, SLC11A2, HPRT1, RPL27A, GFI1B, KMT2A, FOXP3, SPTB, IL10, NCOR1, PRKDC, MYB, OSMR, MDM2, FBXL3,
MTUS1, EP400, PICALM, SLC19A2, PKLR, LMO2, HYAL2, E2F4, ID1, CDK6, HK1, BMP4, EPOR, COL4A1, CLK1, MYO1C, ERCC2, ANK1, POLG, TUSC2, NLRP3, ATP8A1, TNRC6A, PRKG1, KMT2E,
ARID4A, PTPN2, SRSF4, KLF13, ATP11C, MYO1E, SLC38A10, IKZF1, IREB2, HEPH, TF, USP38, NFE2L2, RUNX1, SENP1, KCNJ12, MTTP, KLF3, GSTA3, RB1, PRKAB1, SLC4A1, TGM2, G6PD, STX11,
NDUFS3, TP53, AGO2, PGM3, SIPA1, LGMN, IL2, CCBE1, MYSM1, MIR451A, KCNE2, PRF1, EXOC6, RASSF2, HMOX1, SPTA1, MPL, SGPL1, SYTL1, BTK, HOXB4, KIT, FERMT3, ZFP36L2, TWSG1,
MIR144

Set: decreased erythrocyte cell number
reduced number of the cells that transport oxygen, red blood cells, per unit (Mammalian Phenotype Ontology, MP_0002875)
Link: http://www.informatics.jax.org/searches/Phat.cgi?id=MP:0002875
